# breaks in alae

Organism: Caenorhabditis elegans
Source: WormBase phenotype annotations

The small linear ridges running along the lateral lines of the cuticle, lengthwise along the body, contain gaps as opposed to a continuous arrangement (Wormatlas).

Genes whose perturbation gives this phenotype (55):
- Y87G2A.1 (uncharacterized protein): (RNAi) WBPaper00031224
- cul-1 (Cullin-1): (RNAi) WBPaper00029151
- lin-42 (PAS domain-containing protein;Period protein homolog lin-42): (RNAi) WBPaper00028283
- nhr-25 (Nuclear hormone receptor family member nhr-25): (RNAi) WBPaper00024664
- sea-2 (Signal element on autosome protein 2): (RNAi) WBPaper00038300
- puf-9 (PUM-HD domain-containing protein): (RNAi) WBPaper00029255
- grd-4 (Ground-like domain-containing protein): (RNAi) WBPaper00026841
- skr-1 (Skp1-related protein): (RNAi) WBPaper00029151
- zag-1 (Zinc finger E-box-binding homeobox protein zag-1): (allele) WBPaper00040911
- spd-1 (Protein regulator of cytokinesis 1): (RNAi) WBPaper00031224
- wrt-1 (Warthog protein 1 N-product): (RNAi) WBPaper00026841
- elt-1 (GATA-type domain-containing protein;Transcription factor elt-1): (RNAi) WBPaper00031224
- nekl-3 (Serine/threonine-protein kinase nekl-3): (RNAi) WBPaper00066395
- xpo-1 (Exportin-1 C-terminal domain-containing protein;Importin N-terminal domain-containing protein): (RNAi) WBPaper00036213; (RNAi) WBPaper00031224
- atg-3 (Ubiquitin-like-conjugating enzyme ATG3): (RNAi) WBPaper00031224
- phkg-1 (Protein kinase domain-containing protein;phosphorylase kinase): (RNAi) WBPaper00031224
- rbm-39 (RRM domain-containing protein): (RNAi) WBPaper00031224
- mec-7 (Tubulin beta-1 chain): (RNAi) WBPaper00031224
- let-526 (ARID domain-containing protein): (RNAi) WBPaper00031224
- ncbp-1 (Nuclear cap-binding protein subunit 1): (RNAi) WBPaper00031224
- alg-1 (Protein argonaute-1): (allele) WBPaper00026707; (RNAi) WBPaper00031488
- ptr-1 (SSD domain-containing protein): (RNAi) WBPaper00026841
- ptr-20 (SSD domain-containing protein): (RNAi) WBPaper00026841
- let-92 (Serine/threonine-protein phosphatase 2A catalytic subunit): (RNAi) WBPaper00031224
- hbl-1 (C2H2-type domain-containing protein;Hunchback-like protein): (RNAi) WBPaper00029255
- col-19 (Cuticle collagen 19): (RNAi) WBPaper00005747
- pop-1 (Protein pop-1): (RNAi) WBPaper00031224
- dre-1 (F-box domain-containing protein;F-box protein dre-1): (RNAi) WBPaper00029151
- rbm-28 (RRM domain-containing protein): (RNAi) WBPaper00037676
- dcr-1 (Death-promoting deoxyribonuclease): (RNAi) WBPaper00031224
- ain-1 (ALG-1 INteracting protein): (allele) WBPaper00026707
- C15C6.1 (uncharacterized protein): (RNAi) WBPaper00031224
- unc-59 (Septin): (RNAi) WBPaper00031224
- orc-2 (Origin recognition complex subunit 2): (RNAi) WBPaper00031224
- chk-1 (Serine/threonine-protein kinase chk-1): (RNAi) WBPaper00066395
- skr-18 (Skp1-related protein): (RNAi) WBPaper00031224
- rbx-1 (RING-box protein 1): (RNAi) WBPaper00029151
- ipla-1 (Intracellular phospholipase A1): (allele) WBPaper00031898
- ned-8 (Ubiquitin-like protein NEDD8): (RNAi) WBPaper00004363
- clh-1 (CBS domain-containing protein): (allele) WBPaper00003816
- F56B3.4 (RNA polymerase II-associated protein 1 N-terminal domain-containing protein;RPAP1_N domain-containing protein): (RNAi) WBPaper00031224
- orc-4 (ORC (Origin Recognition Complex) subunit): (RNAi) WBPaper00031224
- daf-12 (Nuclear hormone receptor HR3;Nuclear hormone receptor family member daf-12): (allele) WBPaper00024451
- grd-2 (Ground-like domain-containing protein): (RNAi) WBPaper00026841
- pash-1 (DRBM domain-containing protein): (allele) WBPaper00024573; (allele) WBPaper00041677
- let-7 (ncRNA): (allele) WBPaper00003929
- rbx-2 (RING-box protein 2): (RNAi) WBPaper00029151
- xpd-1 (General transcription and DNA repair factor IIH helicase subunit XPD): (RNAi) WBPaper00031224
- bub-1 (Mitotic checkpoint serine/threonine-protein kinase bub-1): (RNAi) WBPaper00066395
- B0207.6 (GPN-loop GTPase 2): (RNAi) WBPaper00031224
- ubc-12 (NEDD8-conjugating enzyme ubc-12): (RNAi) WBPaper00004363
- fust-1 (RNA-binding protein FUS): (allele) WBPaper00053757
- madf-3 (Alcohol dehydrogenase transcription factor myb/sant-like protein): (RNAi) WBPaper00031224
- ula-1 (NEDD8-activating enzyme E1 regulatory subunit): (RNAi) WBPaper00004363
- air-2 (Aurora/IPL1-related protein kinase 2): (RNAi) WBPaper00066395

Identifier: WBPhenotype:0000280
Synonyms: gapped alae
Parent terms: is a alae morphology variant
